GO term: histone H2AX kinase activity
Species: Homo sapiens
Database: Gene Ontology annotations
Description: Catalysis of the transfer of a phosphate group to a histone variant H2AX.
Identifier: GO:0141003
Parent terms: is a histone kinase activity
Child terms with annotated genes: histone H2AXS139 kinase activity (3); histone H2AXY142 kinase activity (1)
Aspect: molecular function
Evidence codes: IDA direct assay

Genes annotated directly (1):
- VRK1 (VRK serine/threonine kinase 1): enables, IDA PMID:31527692

Further genes annotated to more specific terms (4):
- ATM (ATM serine/threonine kinase)
- ATR (ATR checkpoint kinase)
- BAZ1B (bromodomain adjacent to zinc finger domain 1B)
- PRKDC (protein kinase, DNA-activated, catalytic subunit)
